Organism: Homo sapiens
Source: MSigDB 2026.2.Hs, GO biological process

Members (60):
- CLCN2 (chloride voltage-gated channel 2)
- SRD5A2 (steroid 5 alpha-reductase 2)
- AANAT (aralkylamine N-acetyltransferase)
- MED1 (mediator complex subunit 1)
- AKR1B15 (aldo-keto reductase family 1 member B15)
- BMP5 (bone morphogenetic protein 5)
- HSD17B6 (hydroxysteroid 17-beta dehydrogenase 6)
- BMP2 (bone morphogenetic protein 2)
- CACNA1H (calcium voltage-gated channel subunit alpha1 H)
- DHRS11 (dehydrogenase/reductase 11)
- FFAR3 (free fatty acid receptor 3)
- AKR1B1 (aldo-keto reductase family 1 member B)
- CYP17A1 (cytochrome P450 family 17 subfamily A member 1)
- CYP19A1 (cytochrome P450 family 19 subfamily A member 1)
- HSD17B11 (hydroxysteroid 17-beta dehydrogenase 11)
- ADM (adrenomedullin)
- HSD17B3 (hydroxysteroid 17-beta dehydrogenase 3)
- RDH8 (retinol dehydrogenase 8)
- ARNT (aryl hydrocarbon receptor nuclear translocator)
- SCP2 (sterol carrier protein 2)
- SRD5A1 (steroid 5 alpha-reductase 1)
- DAB2 (DAB adaptor protein 2)
- FDX1 (ferredoxin 1)
- WNT4 (Wnt family member 4)
- CHST8 (carbohydrate sulfotransferase 8)
- ASMT (acetylserotonin O-methyltransferase)
- POMC (proopiomelanocortin)
- LHB (luteinizing hormone subunit beta)
- MC2R (melanocortin 2 receptor)
- CYP11B2 (cytochrome P450 family 11 subfamily B member 2)
- HSD17B7 (hydroxysteroid 17-beta dehydrogenase 7)
- SRD5A3 (steroid 5 alpha-reductase 3)
- STC2 (stanniocalcin 2)
- CHST9 (carbohydrate sulfotransferase 9)
- STAR (steroidogenic acute regulatory protein)
- CYP21A2 (cytochrome P450 family 21 subfamily A member 2)
- FSHB (follicle stimulating hormone subunit beta)
- GNAQ (G protein subunit alpha q)
- NR5A2 (nuclear receptor subfamily 5 group A member 2)
- PRKCD (protein kinase C delta)
- HSD17B1 (hydroxysteroid 17-beta dehydrogenase 1)
- REST (RE1 silencing transcription factor)
- PRKCE (protein kinase C epsilon)
- HSD17B2 (hydroxysteroid 17-beta dehydrogenase 2)
- TSPO (translocator protein)
- DKK3 (dickkopf Wnt signaling pathway inhibitor 3)
- CYP11A1 (cytochrome P450 family 11 subfamily A member 1)
- HIF1A (hypoxia inducible factor 1 subunit alpha)
- HSD17B8 (hydroxysteroid 17-beta dehydrogenase 8)
- PCSK1 (proprotein convertase subtilisin/kexin type 1)
- BMP6 (bone morphogenetic protein 6)
- HSD17B12 (hydroxysteroid 17-beta dehydrogenase 12)
- EGR1 (early growth response 1)
- PDX1 (pancreatic and duodenal homeobox 1)
- HSD3B2 (hydroxy-delta-5-steroid dehydrogenase, 3 beta- and steroid delta-isomerase 2)
- POR (cytochrome p450 oxidoreductase)
- DGKQ (diacylglycerol kinase theta)
- H6PD (hexose-6-phosphate dehydrogenase/glucose 1-dehydrogenase)
- CYP11B1 (cytochrome P450 family 11 subfamily B member 1)
- HSD3B1 (hydroxy-delta-5-steroid dehydrogenase, 3 beta- and steroid delta-isomerase 1)

Gene list: GOBP_HORMONE_BIOSYNTHETIC_PROCESS
hormone biosynthetic process
Exact source: GO:0042446
